# presynaptic intermediate filament cytoskeleton

Organism: Sus scrofa
Source: Gene Ontology annotations
Aspect: cellular component
Evidence codes: IEA electronic annotation

The intermediate filament cytoskeleton that is part of a presynapse.

Genes annotated directly (1):
- NEFL (neurofilament light chain): is active in, IEA

Identifier: GO:0099182
Parent terms: is a intermediate filament cytoskeleton; is a presynaptic cytoskeleton
